corneal neovascularization
Xenopus tropicalis, Alliance of Genome Resources disease annotations

New blood vessels originating from the corneal veins and extending from the limbus into the adjacent CORNEAL STROMA. Neovascularization in the superficial and/or deep corneal stroma is a sequel to numerous inflammatory diseases of the ocular anterior segment, such as TRACHOMA, viral interstitial KERATITIS, microbial KERATOCONJUNCTIVITIS, and the immune response elicited by CORNEAL TRANSPLANTATION.

Identifier: DOID:11382
Synonyms: Corneal Angiogenesis; Corneal Neovascularizations
Parent terms: is a corneal disease; is a keratitis; is a Ocular Neovascularization
Evidence codes: IEA electronic annotation

Associated genes (10):
- ddr2 (discoidin domain receptor tyrosine kinase 2): implicated via orthology, IEA based on DDR2 (Hsa)
- fgf2 (fibroblast growth factor 2): implicated via orthology, IEA based on FGF2 (Hsa)
- flt1 (fms-related tyrosine kinase 1): implicated via orthology, IEA based on Flt1 (Rno)
- itgav (integrin subunit alpha V): implicated via orthology, IEA based on Itgav (Rno)
- kdrl (kinase insert domain receptor like): implicated via orthology, IEA based on Flt1 (Rno)
- LOC100485319 (mucin-4): marker via orthology, IEA based on Muc4 (Rno)
- muc4 (mucin 4, cell surface associated): marker via orthology, IEA based on Muc4 (Rno)
- muc4.2 (mucin 4 gene 2): marker via orthology, IEA based on Muc4 (Rno)
- serpinf1 (serpin peptidase inhibitor, clade F (alpha-2 antiplasmin, pigment epithelium derived factor), member 1): implicated via orthology, IEA based on SERPINF1 (Hsa)
- tnfaip6 (TNF alpha induced protein 6): implicated via orthology, IEA based on TNFAIP6 (Hsa)
